Organism: Homo sapiens
Source: Harmonizome dataset NURSA Protein Complexes
Set type: protein complex
Association: protein-protein complex associations by identification of protein in complex recovered using IP-MS
Measurement: protein complex by immuno-precipitation followed by mass spectrometry

Genes (103):
- ACTG1 (actin gamma 1)
- ACTG2 (actin gamma 2, smooth muscle)
- AHNAK (AHNAK nucleoprotein)
- ARMC8 (armadillo repeat containing 8)
- ARRDC4 (arrestin domain containing 4)
- BSX (brain specific homeobox)
- C4B (complement C4B (Chido/Rodgers blood group))
- CCAR2 (cell cycle and apoptosis regulator 2)
- CCT2 (chaperonin containing TCP1 subunit 2)
- COPB1 (coat protein complex I subunit beta 1)
- CRBN (cereblon)
- DCD (dermcidin)
- DDX17 (DEAD-box helicase 17)
- DDX21 (DExD-box helicase 21)
- DDX5 (DEAD-box helicase 5)
- DHX33 (DEAH-box helicase 33)
- DNAH5 (dynein axonemal heavy chain 5)
- DNM1 (dynamin 1)
- DNM2 (dynamin 2)
- DNM3 (dynamin 3)
- DSG1 (desmoglein 1)
- DSP (desmoplakin)
- EIF4A2 (eukaryotic translation initiation factor 4A2)
- EMSY (EMSY transcriptional repressor, BRCA2 interacting)
- FLNA (filamin A)
- FLNB (filamin B)
- FLT1 (fms related receptor tyrosine kinase 1)
- GCN1 (GCN1 activator of EIF2AK4)
- GID8 (GID complex subunit 8 homolog)
- GTF2I (general transcription factor IIi)
- H2AC7 (H2A clustered histone 7)
- HCFC1 (host cell factor C1)
- HNRNPH1 (heterogeneous nuclear ribonucleoprotein H1)
- HNRNPK (heterogeneous nuclear ribonucleoprotein K)
- HNRNPU (heterogeneous nuclear ribonucleoprotein U)
- HSP90AA1 (heat shock protein 90 alpha family class A member 1)
- HSP90AB1 (heat shock protein 90 alpha family class B member 1)
- HSPA1B (heat shock protein family A (Hsp70) member 1B)
- HSPA1L (heat shock protein family A (Hsp70) member 1 like)
- HSPA2 (heat shock protein family A (Hsp70) member 2)
- HSPA5 (heat shock protein family A (Hsp70) member 5)
- HSPA6 (heat shock protein family A (Hsp70) member 6)
- HSPA8 (heat shock protein family A (Hsp70) member 8)
- HSPB1 (heat shock protein family B (small) member 1)
- IGFBP3 (insulin like growth factor binding protein 3)
- JUP (junction plakoglobin)
- KDM1A (lysine demethylase 1A)
- KDM5A (lysine demethylase 5A)
- KIF23 (kinesin family member 23)
- KIF5C (kinesin family member 5C)
- KPNB1 (karyopherin subunit beta 1)
- LMNA (lamin A/C)
- LRRC40 (leucine rich repeat containing 40)
- MAD1L1 (mitotic arrest deficient 1 like 1)
- MATR3 (matrin 3)
- MDC1 (mediator of DNA damage checkpoint 1)
- MKI67 (marker of proliferation Ki-67)
- MYH9 (myosin heavy chain 9)
- MYO18A (myosin XVIIIA)
- NDRG1 (N-myc downstream regulated 1)
- NUMA1 (nuclear mitotic apparatus protein 1)
- PARP1 (poly(ADP-ribose) polymerase 1)
- PCBP1 (poly(rC) binding protein 1)
- PCBP2 (poly(rC) binding protein 2)
- PCBP3 (poly(rC) binding protein 3)
- PRRC2C (proline rich coiled-coil 2C)
- RACGAP1 (Rac GTPase activating protein 1)
- RANBP10 (RAN binding protein 10)
- RANBP9 (RAN binding protein 9)
- RBBP7 (RB binding protein 7, chromatin remodeling factor)
- RFC2 (replication factor C subunit 2)
- RGPD8 (RANBP2 like and GRIP domain containing 8)
- RIF1 (replication timing regulatory factor 1)
- RUVBL1 (RuvB like AAA ATPase 1)
- RUVBL2 (RuvB like AAA ATPase 2)
- SMARCA4 (SWI/SNF related BAF chromatin remodeling complex subunit ATPase 4)
- SMARCC2 (SWI/SNF related BAF chromatin remodeling complex subunit C2)
- SMARCE1 (SWI/SNF related BAF chromatin remodeling complex subunit E1)
- SMDT1 (single-pass membrane protein with aspartate rich tail 1)
- SYMPK (symplekin scaffold protein)
- TAP1 (transporter 1, ATP binding cassette subfamily B member)
- TAPBP (TAP binding protein)
- TARDBP (TAR DNA binding protein)
- TCOF1 (treacle ribosome biogenesis factor 1)
- TCP1 (t-complex 1)
- THOC1 (THO complex subunit 1)
- THOC3 (THO complex subunit 3)
- THOC6 (THO complex subunit 6)
- TOP1 (DNA topoisomerase I)
- TOP2A (DNA topoisomerase II alpha)
- TPR (translocated promoter region, nuclear basket protein)
- TUBA1C (tubulin alpha 1c)
- TUBA3E (tubulin alpha 3e)
- TUBB (tubulin beta class I)
- TUBB2A (tubulin beta 2A class IIa)
- TUBB4B (tubulin beta 4B class IVb)
- TUBB6 (tubulin beta 6 class V)
- TUBB7P (tubulin beta 7 pseudogene)
- UBA52 (ubiquitin A-52 residue ribosomal protein fusion product 1)
- UBQLN4 (ubiquilin 4)
- USP36 (ubiquitin specific peptidase 36)
- WDR26 (WD repeat domain 26)
- WIZ (WIZ zinc finger)

Set: BL4146 (USP36)
